Relations of Homo sapiens PTPRR in MSigDB transcription factor motif sets, through Pathway Commons

PTPRR has its expression controlled by BACH1; CDX2; FOXA1; GATA1; IRF1; JUN; MAZ; NFE2; RFX1; ZEB1.